RPGRIP1L (Homo sapiens): relations recorded in curated interaction databases

RPGRIP1L interacts with ABCF1 (IntAct/BioGRID) [PMID 27173435]; ABRACL (IntAct/BioGRID) [PMID 26638075]; ACADSB (IntAct/BioGRID) [PMID 26638075]; ACOT9 (IntAct/BioGRID) [PMID 26638075]; ANKDD1A (IntAct/BioGRID) [PMID 26638075]; ANKRD28 (IntAct/BioGRID) [PMID 26638075]; APC (IntAct/BioGRID) [PMID 26638075]; ARL16 (BioGRID) [PMID 35844135]; ASS1 (IntAct/BioGRID) [PMID 26638075]; ATG16L1 (BioGRID) [PMID 37689310]; ATP2B1 (IntAct/BioGRID) [PMID 26638075]; CAPZA1 (IntAct/BioGRID) [PMID 26638075]; CAPZA2 (IntAct/BioGRID) [PMID 26638075]; CAPZB (IntAct/BioGRID) [PMID 26638075]; CCDC138 (IntAct/BioGRID) [PMID 26638075]; CCDC85C (IntAct/BioGRID) [PMID 26638075]; CCP110 (IntAct/BioGRID) [PMID 26638075]; CCSER2 (IntAct/BioGRID) [PMID 26638075]; CD2AP (IntAct/BioGRID) [PMID 26638075]; CDK5RAP2 (IntAct/BioGRID) [PMID 26638075, 34079125]; CEP128 (IntAct/BioGRID) [PMID 26638075]; CEP131 (IntAct/BioGRID) [PMID 26638075]; CEP135 (BioGRID) [PMID 34079125]; CEP152 (IntAct/BioGRID) [PMID 26638075]; CEP162 (IntAct/BioGRID) [PMID 26638075].
RPGRIP1L interacts with CEP170 (IntAct/BioGRID) [PMID 26638075]; CEP170B (IntAct/BioGRID) [PMID 26638075]; CEP192 (IntAct/BioGRID) [PMID 26638075]; CEP350 (IntAct/BioGRID) [PMID 26638075]; CEP85 (IntAct/BioGRID) [PMID 26638075]; CEP97 (IntAct/BioGRID) [PMID 26638075]; CFAP410 (IntAct/BioGRID) [PMID 27173435]; CHTOP (IntAct/BioGRID) [PMID 26638075]; CLUH (IntAct/BioGRID) [PMID 26638075, 27173435]; CNTRL (IntAct/BioGRID) [PMID 26638075]; CSPP1 (IntAct/BioGRID) [PMID 26638075]; CTPS1 (IntAct/BioGRID) [PMID 26638075]; CTSB (IntAct/BioGRID) [PMID 26638075]; DBT (IntAct/BioGRID) [PMID 26638075]; DDX47 (IntAct/BioGRID) [PMID 26638075]; DDX54 (IntAct/BioGRID) [PMID 26638075]; DDX56 (IntAct/BioGRID) [PMID 26638075]; DUSP13A (BioGRID) [PMID 27880917]; DUSP13B (IntAct/BioGRID) [PMID 27880917]; DVL2 (IntAct/BioGRID) [PMID 26638075]; DYNC1H1 (IntAct/BioGRID) [PMID 26638075]; DYNLL1 (IntAct/BioGRID) [PMID 27173435]; DYNLL2 (IntAct/BioGRID) [PMID 27173435]; ECH1 (IntAct/BioGRID) [PMID 26638075]; ECT2 (IntAct/BioGRID) [PMID 26638075, 27173435].
RPGRIP1L interacts with EIF4ENIF1 (IntAct/BioGRID) [PMID 26638075]; ELOA (IntAct/BioGRID) [PMID 26638075]; EMC3 (IntAct/BioGRID) [PMID 26638075]; ENTR1 (IntAct/BioGRID) [PMID 26638075]; EPPK1 (IntAct/BioGRID) [PMID 26638075]; ERLIN1 (IntAct/BioGRID) [PMID 26638075]; ERLIN2 (IntAct/BioGRID) [PMID 26638075]; ESCO2 (IntAct/BioGRID) [PMID 26638075]; EZH2 (BioGRID) [PMID 27634302]; FBXO38 (BioGRID) [PMID 30804394]; FH (IntAct/BioGRID) [PMID 26638075]; FTL (BioGRID) [PMID 33961781]; GANAB (IntAct/BioGRID) [PMID 26638075]; GARS1 (IntAct/BioGRID) [PMID 26638075]; GKAP1 (IntAct/BioGRID) [PMID 26638075, 27173435]; GPATCH1 (IntAct/BioGRID) [PMID 26638075]; GPX1 (IntAct/BioGRID) [PMID 26638075]; HACD2 (IntAct/BioGRID) [PMID 26638075]; HAUS3 (IntAct/BioGRID) [PMID 26638075]; HAUS6 (IntAct/BioGRID) [PMID 26638075]; HAUS8 (IntAct/BioGRID) [PMID 26638075]; HECTD1 (IntAct/BioGRID) [PMID 26638075]; HSDL2 (IntAct/BioGRID) [PMID 26638075]; IBTK (IntAct/BioGRID) [PMID 26638075]; IDH3B (IntAct/BioGRID) [PMID 26638075].
RPGRIP1L interacts with IFT74 (IntAct/BioGRID) [PMID 26638075]; ILVBL (IntAct/BioGRID) [PMID 26638075]; INSYN1 (BioGRID) [PMID 33961781]; IPO7 (IntAct/BioGRID) [PMID 26638075]; IPO8 (IntAct/BioGRID) [PMID 26638075]; IPO9 (IntAct/BioGRID) [PMID 26638075]; KCTD12 (IntAct/BioGRID) [PMID 26638075]; KDM1A (IntAct/BioGRID) [PMID 26638075]; KIAA0753 (IntAct/BioGRID) [PMID 26638075]; KIAA1671 (IntAct/BioGRID) [PMID 26638075]; KIF14 (IntAct/BioGRID) [PMID 26638075]; KIF23 (IntAct/BioGRID) [PMID 26638075]; KIF2A (IntAct/BioGRID) [PMID 26638075]; KRT18 (BioGRID) [PMID 34079125]; KRT8 (BioGRID) [PMID 34079125]; LAS1L (IntAct/BioGRID) [PMID 30021884]; LCA5 (IntAct/BioGRID) [PMID 26638075]; LONP1 (IntAct/BioGRID) [PMID 26638075]; LUZP1 (IntAct/BioGRID) [PMID 26638075]; LZTS2 (IntAct/BioGRID) [PMID 26638075, 29395067]; MOB4 (IntAct/BioGRID) [PMID 26638075]; MPHOSPH9 (IntAct/BioGRID) [PMID 26638075]; MPRIP (IntAct/BioGRID) [PMID 26638075, 27173435]; MSH2 (IntAct/BioGRID) [PMID 27173435]; MYZAP (IntAct/BioGRID) [PMID 26638075].
RPGRIP1L interacts with N4BP2 (IntAct/BioGRID) [PMID 26638075]; NDC80 (BioGRID) [PMID 34079125]; NDUFB4 (IntAct/BioGRID) [PMID 26638075]; NEK1 (IntAct/BioGRID) [PMID 27173435]; NEK4 (IntAct/BioGRID) [PMID 25798074, 26638075, 27173435]; NIN (BioGRID) [PMID 28718761]; NINL (IntAct/BioGRID) [PMID 26638075, 28718761]; NME7 (IntAct/BioGRID) [PMID 26638075]; NNT (IntAct/BioGRID) [PMID 26638075]; NOC4L (IntAct/BioGRID) [PMID 26638075]; NPHP1 (IntAct/BioGRID) [PMID 26638075, 27173435, 33961781]; NPHP4 (IntAct/BioGRID) [PMID 16339905, 17558407, 26638075, 27173435]; NUP133 (IntAct/BioGRID) [PMID 27173435]; NUP155 (IntAct/BioGRID) [PMID 26638075]; NXF1 (IntAct/BioGRID) [PMID 22658674, 26638075]; OFD1 (IntAct/BioGRID) [PMID 26638075]; PCM1 (IntAct/BioGRID) [PMID 26638075, 34079125]; PCNT (IntAct/BioGRID) [PMID 26638075, 34079125]; PDCD11 (IntAct/BioGRID) [PMID 26638075]; PKP2 (IntAct/BioGRID) [PMID 26638075]; PLEKHG1 (IntAct/BioGRID) [PMID 26638075]; PLOD1 (IntAct/BioGRID) [PMID 26638075]; PNMA2 (BioGRID) [PMID 33961781]; POLR2M (BioGRID) [PMID 26638075]; PPP1CA (IntAct/BioGRID) [PMID 19389623].
RPGRIP1L interacts with PPP1CC (BioGRID) [PMID 30344098]; PPP1R12A (IntAct/BioGRID) [PMID 26638075]; PSMD7 (IntAct/BioGRID) [PMID 26638075]; PTMA (IntAct/BioGRID) [PMID 26638075]; PYGL (IntAct/BioGRID) [PMID 26638075]; RAB5B (IntAct/BioGRID) [PMID 26638075]; RAB6A (IntAct/BioGRID) [PMID 26638075]; RACGAP1 (IntAct/BioGRID) [PMID 26638075]; RAD50 (IntAct/BioGRID) [PMID 26638075]; RAF1 (IntAct/BioGRID) [PMID 27173435]; RAI14 (IntAct/BioGRID) [PMID 26638075, 27173435]; RBM15 (IntAct/BioGRID) [PMID 26638075]; RCN1 (IntAct/BioGRID) [PMID 26638075]; RET (BioGRID) [PMID 26638075, 34079125]; RMDN3 (BioGRID) [PMID 32877691]; RPGR (IntAct/BioGRID) [PMID 26638075, 27173435, 28514442, 33961781]; RPP25L (IntAct/BioGRID) [PMID 27173435]; SDHA (IntAct/BioGRID) [PMID 26638075]; SEC63 (IntAct/BioGRID) [PMID 26638075]; SELENOH (IntAct/BioGRID) [PMID 26638075]; SH3KBP1 (IntAct/BioGRID) [PMID 26638075]; SHMT2 (BioGRID) [PMID 22658674]; SIPA1L1 (IntAct/BioGRID) [PMID 26638075]; SIPA1L2 (IntAct/BioGRID) [PMID 26638075]; SIPA1L3 (IntAct/BioGRID) [PMID 26638075].
RPGRIP1L interacts with SIRT2 (IntAct/BioGRID) [PMID 26638075]; SMC3 (IntAct/BioGRID) [PMID 26638075]; SNU13 (IntAct/BioGRID) [PMID 26638075]; SPAG5 (IntAct/BioGRID) [PMID 26638075]; SPATA7 (IntAct/BioGRID) [PMID 27173435]; SPATS2L (IntAct/BioGRID) [PMID 26638075]; SPICE1 (IntAct/BioGRID) [PMID 26638075]; SPMAP2 (BioGRID) [PMID 33961781]; SRSF2 (IntAct/BioGRID) [PMID 26638075]; SSX2IP (IntAct/BioGRID) [PMID 26638075]; STIL (BioGRID) [PMID 34079125]; TBXA2R (BioGRID) [PMID 19464661]; TCHP (IntAct/BioGRID) [PMID 26638075]; TEFM (IntAct/BioGRID) [PMID 27173435]; TFRC (IntAct/BioGRID) [PMID 26638075]; TJP1 (IntAct/BioGRID) [PMID 26638075]; TMEM256 (IntAct/BioGRID) [PMID 26638075]; TNRC6A (IntAct/BioGRID) [PMID 26638075, 29395067]; TNRC6B (IntAct/BioGRID) [PMID 26638075, 29395067]; TP53 (IntAct/BioGRID) [PMID 26638075, 32807901]; TP53BP2 (IntAct/BioGRID) [PMID 26638075]; TRIM27 (IntAct/BioGRID) [PMID 26638075]; TRIM37 (IntAct/BioGRID) [PMID 26638075, 32908313]; TRIM41 (IntAct/BioGRID) [PMID 26638075]; TRIM52 (BioGRID) [PMID 33961781].
RPGRIP1L interacts with TRIP6 (IntAct/BioGRID) [PMID 26638075]; TTK (IntAct/BioGRID) [PMID 26638075]; TYMS (IntAct/BioGRID) [PMID 26638075]; UPF1 (IntAct/BioGRID) [PMID 26638075]; VPS33A (BioGRID) [PMID 29778605]; WASHC2A (IntAct/BioGRID) [PMID 26638075]; WDCP (IntAct/BioGRID) [PMID 26638075]; WDR83 (IntAct/BioGRID) [PMID 26638075]; WHAMMP3 (BioGRID) [PMID 33961781]; YWHAH (IntAct/BioGRID) [PMID 26638075]; ZNF318 (IntAct/BioGRID) [PMID 26638075]; ZSCAN29 (IntAct/BioGRID) [PMID 28514442, 33961781]; ZUP1 (BioGRID) [PMID 29576527].
RPGRIP1L is in a complex with DVL2 (CORUM) [PMID 22927466]; INVS (CORUM) [PMID 22927466]; NPHP1 (IntAct) [PMID 14681455, 17558407, 28401750]; NPHP4 (IntAct/CORUM) [PMID 14681455, 17558407, 22927466, 28401750].